# Cholesterol Hydrolysis

Organism: Homo sapiens
Source: miEAA, TAM Function precursor

microRNAs (2):
hsa-mir-27a, hsa-mir-27b
